Organism: Homo sapiens
Source: Harmonizome dataset Guide to Pharmacology Chemical Ligands of Receptors
Set type: ligand (chemical)
Association: receptor-ligand (chemical) associations by expert curation
Measurement: association by literature curation

Genes (24):
- ADRA1A (adrenoceptor alpha 1A)
- ADRA1B (adrenoceptor alpha 1B)
- ADRA1D (adrenoceptor alpha 1D)
- CHRM1 (cholinergic receptor muscarinic 1)
- DRD1 (dopamine receptor D1)
- DRD2 (dopamine receptor D2)
- DRD3 (dopamine receptor D3)
- DRD4 (dopamine receptor D4)
- DRD5 (dopamine receptor D5)
- HRH1 (histamine receptor H1)
- HRH3 (histamine receptor H3)
- HRH4 (histamine receptor H4)
- HTR1A (5-hydroxytryptamine receptor 1A)
- HTR1B (5-hydroxytryptamine receptor 1B)
- HTR1D (5-hydroxytryptamine receptor 1D)
- HTR1E (5-hydroxytryptamine receptor 1E)
- HTR1F (5-hydroxytryptamine receptor 1F)
- HTR2A (5-hydroxytryptamine receptor 2A)
- HTR2B (5-hydroxytryptamine receptor 2B)
- HTR2C (5-hydroxytryptamine receptor 2C)
- HTR5A (5-hydroxytryptamine receptor 5A)
- HTR6 (5-hydroxytryptamine receptor 6)
- HTR7 (5-hydroxytryptamine receptor 7)
- KCNJ6 (potassium inwardly rectifying channel subfamily J member 6)

Set: clozapine
A benzodiazepine that is 5H-dibenzo[b,e][1,4]diazepine substituted by a chloro group at position 8 and a 4-methylpiperazin-1-yl group at position 11. It is a second generation antipsychotic used in the treatment of psychiatric disorders like schizophrenia. (Chemical Entities of Biological Interest Ontology, CHEBI_3766)
Link: http://www.guidetopharmacology.org/GRAC/LigandDisplayForward?ligandId=38
